Pancreatic_beta_cell
Homo sapiens, Enrichr library Jensen TISSUES

Set type: genes or proteins expressed in a tissue or cell type
Resource: http://tissues.jensenlab.org/

Genes (68):
ABCC8, ADIPOQ, ANGPTL8, ATF6, ATIC, C2CD4B, CAPN10, CCND2, CDC123, CDKAL1, CLTRN, DPP4, FAP, FFAR1, FFAR2, FFAR3, FOXM1, FOXO1, G6PC2, GIPR, GJD2, GLIS3, GPD2, GPR119, HLA-DQA1,
HLA-DQB1, HLA-DQB2, IGF2BP2, INSM2, INSR, IRS2, KCNB1, KCNJ11, KCNJ8, LAD1, MAF, MAFB, MLXIPL, MTNR1B, NAMPT, NIT1, NNT, NSF, OGT, PC, PDE3B, PPP4C, PTPN22, PTPRN, RAB27A,
RAPGEF3, RAPGEF4, SLC18A2, SLC30A10, SLC30A8, SLC5A2, SLC5A4, SNAP25, SREBF1, STX1A, STXBP1, SUMO4, SYTL4, TNFRSF25, TXNIP, UCP2, VPREB1, WFS1
